chronic spontaneous urticaria
Rattus norvegicus, Rat Genome Database disease ontology annotations

A chronic urticaria that is characterized by urticaria independent of any exogenous stimulus.

Identifier: DOID:0080749
Synonyms: chronic idiopathic urticaria; chronic spontaneous urticarias
Parent terms: is a chronic urticaria
Evidence codes: ISO sequence orthology

Genes annotated directly (2):
- Phip (PHIP subunit of CUL4-Ring ligase complex): ISO from ClinVar
- Irf2bpl (interferon regulatory factor 2 binding protein-like): ISO from ClinVar
